GO term: cellular response to sterol
Species: Homo sapiens
Database: Gene Ontology annotations
Description: Any process that results in a change in state or activity of a cell (in terms of movement, secretion, enzyme production, gene expression, etc.) as a result of a sterol stimulus.
Identifier: GO:0036315
Parent terms: is a response to sterol; is a cellular response to lipid; is a cellular response to oxygen-containing compound
Child terms with annotated genes: SREBP-SCAP complex retention in endoplasmic reticulum (2); cellular response to cholesterol (18); cellular response to ergosterol (1)
Aspect: biological process
Evidence codes: IDA direct assay; IMP mutant phenotype

Genes annotated directly (3):
- RORA (RAR related orphan receptor A): involved in, IMP PMID:18658046; IDA PMID:19965867
- RORC (RAR related orphan receptor C): involved in, IDA PMID:19965867
- INSIG1 (insulin induced gene 1): involved in, IMP PMID:12202038

Further genes annotated to more specific terms (20):
- PTCH1 (patched 1)
- ABCA1 (ATP binding cassette subfamily A member 1)
- CYP7A1 (cytochrome P450 family 7 subfamily A member 1)
- GPLD1 (glycosylphosphatidylinositol specific phospholipase D1)
- NFE2L1 (NFE2 like bZIP transcription factor 1)
- INHBB (inhibin subunit beta B)
- LRP8 (LDL receptor related protein 8)
- SMO (smoothened, frizzled class receptor)
- DAG1 (dystroglycan 1)
- OSBPL7 (oxysterol binding protein like 7)
- CES1 (carboxylesterase 1)
- MIR185 (microRNA 185)
- GPR155 (G protein-coupled receptor 155)
- MIR182 (microRNA 182)
- LRP6 (LDL receptor related protein 6)
- MIR96 (microRNA 96)
- MLC1 (modulator of VRAC current 1)
- INSIG2 (insulin induced gene 2)
- INHBA (inhibin subunit beta A)
- DYNAP (dynactin associated protein)
